EXD1 (Homo sapiens): relations recorded in curated interaction databases

EXD1 interacts with EML2 (IntAct/BioGRID) [PMID 25416956, 32296183]; H2BC9 (IntAct/BioGRID) [PMID 30021884].